# Peripheral T-Cell Lymphoma

Organism: Homo sapiens
Source: DisGeNET, curated associations
Class: Neoplastic Process

Associated genes (10):
- RHOA (ras homolog family member A): score 0.38; CTD; 2 papers
- IDH2 (isocitrate dehydrogenase (NADP(+)) 2): score 0.36; CTD; 2 papers
- TET2 (tet methylcytosine dioxygenase 2): score 0.34; CTD; 2 papers
- ATM (ATM serine/threonine kinase): score 0.33; CTD; 1 papers
- B2M (beta-2-microglobulin): score 0.31; CTD; 1 papers
- CD28 (CD28 molecule): score 0.31; CTD; 1 papers
- CD58 (CD58 molecule): score 0.31; CTD; 1 papers
- DNMT3A (DNA methyltransferase 3 alpha): score 0.31; CTD; 2 papers
- FYN (FYN proto-oncogene, Src family tyrosine kinase): score 0.31; CTD; 1 papers
- NECTIN2 (nectin cell adhesion molecule 2): score 0.31; CTD; 1 papers

UMLS: C0079774
